Organism: Mus musculus
Source: PANTHER Pathway, Enrichment Map gene sets
Note: members projected from human orthologs

Genes (82):
Afdn Ncstn Wnt6 Cd44 Wnt16 Wnt3a Lrp5 Wnt9a Cdh3 Fzd9 Wnt5b Lrp1b Tcf7l2 Trpc6 Fzd4 Wnt9b Fzd8 Dvl3 Notch4 Dvl2 Wnt11 Lrp6 Fzd2 Gsk3b Rbpjl
Actb Bace1 Actbl2 Acta2 Apbb2 Actc1 Wnt4 Actg1 Fzd5 Trim3 Wnt7a Fzd1 Acta1 Trpc7 Notch1 Trim2 Wnt5a Nectin1 Rbpj Fzd6 Cdh1 Trpc5 Actr2 Ern1 Wnt8b
Wnt7b Wnt10b Ctnnb1 Notch2 Wnt10a Wnt3 Kat5 Jup Fstl1 Apbb3 Trpc4 Lrp1 Wnt8a Wnt1 Fzd3 Trpc1 Bace2 Aph1b Wnt2 Psen2 Dvl1 Tcf7l1 App Notch3 Wnt2b
Fzd7 Fzd10 Lef1 Psen1 Erbb4 Lrp4 Lrp2

Pathway: Alzheimer disease-presenilin pathway
Identifier: P00004
